Organism: Homo sapiens
Source: Harmonizome dataset GO Biological Process Annotations 2023
Set type: biological process
Association: gene-biological process associations from curated gene annotations
Measurement: association by literature curation

Genes (12):
PAFAH1B1, SPEF2, SHANK3, SLC6A4, BBS4, BBS2, VPS51, MKKS, FBXW11, CTNNA2, PAX2, PTEN

Gene list: brain morphogenesis
The process in which the anatomical structures of the brain are generated and organized. The brain is one of the two components of the central nervous system and is the center of thought and emotion. It is responsible for the coordination and control of bodily activities and the interpretation of information from the senses (sight, hearing, smell, etc.). (Gene Ontology, GO_0048854)
Link: http://amigo.geneontology.org/amigo/term/GO_0048854
